# Tgif1 (TGFB-induced factor homeobox 1)

Organism: Mus musculus
Source: UniBind robust binding sites
Method: ChIP-seq peaks with a well-placed motif match, within 1000 bases of a transcription start site; from most of the collection's experiments

Genes with a site, most supported first (685):
Prim2, 1700001G17Rik, ENSMUSG00000041878, Tgfbrap1, Bivm, Akap19, Plcl1, Sgo2a, Abi2, Ankzf1, Atg9a, Stk11ip, Hjurp, Sh3bp4, Asb1, Mcm6, Cxcr4, Cd55, ENSMUSG00000085526, Pfkfb2, Gm29427, Csrp1, Inava, Desi2, Tfb2m,
Cnst, Parp1, Ephx1, Slc30a1, Pcmt1, Sash1, Adgb, Utrn, Tnfaip3, Myb, Stx7, Ccn2, Epb41l2, Tspyl4, Tube1, Fam229b, Fig4, Ak9, Slc25a16, Herc4, ENSMUSG00000045391, Cisd1, LOC139637955, Lss, Pfkl,
Trappc10, Gm48495, Slc39a3, BC025920, Zfp938, Tcp11l2, Socs2, Eea1, Osbpl8, Gm47972, Mbd6, ENSMUSG00000092593, Cs, Rnf215, Urgcp, Spred2, Fam161a, Papolg, ENSMUSG00000084769, Sptbn1, ENSMUSG00000087474, Rufy1, Sowaha, ENSMUSG00000054450, Anxa6,
Cops3, Ulk2, Adora2b, Hs3st3a1, Borcs6, ENSMUSG00000072809, Per1, Zfp3, Txndc17, 4933427D14Rik, Gm57849, Ankfy1, Zzef1, Cyb5d2, Haspin, Tax1bp3, Emc6, Mnt, Crk, Myo18a, Tlcd1, Mir7653, Synrg, Tubd1, Rps6kb1,
Ska2, Prr11, Mrps23, Akap1, Hlf, Nme1, Nme1-nme2, Tob1, Ankrd40, ENSMUSG00000081249, Pnpo, Psmb3, Cwc25, Rpl27, Bloodlinc, Cep95, Ddx5, Pitpnc1, Psmd12, Helz, ENSMUSG00000059706, Cog1, Smim5, Unk, Septin9,
Tmc8, Myadml2, Myadml2os, Rab10os, Kif3c, Ncoa1, Itsn2, Gm3625, Lpin1, Kidins220, ENSMUSG00000113774, Polr1f, Pnpla8, Gm47096, Nova1, Ralgapa1, ENSMUSG00000046747, ENSMUSG00000092949, Pax9, Slc25a21, Fbxo33, Lrr1, Timm9, 2700049A03Rik, Gm26709,
Mnat1, Max, Vti1b, Dpf3, Ptgr2, Fam161b, Coq6, Aldh6a1, Lin52, Isca2, Npc2, Ubr7, Gm20604, Gon7, Gm28051, Tcl1, Ppp2r5c, Gm19605, Tex22, Ptprn2, D230030E09Rik, Idi1, Gm48574, Lgals8, Lyst,
ENSMUSG00000085603, Ripk1, Serpinb6a, Tubb2b, Gfod1, Cenpp, Nol8, Iars1, ENSMUSG00000091383, ENSMUSG00000106200, Cltb, Rnf44, Sncb, Zfp367, Gm47513, Cast, Poc5, ENSMUSG00000097932, Mast4, Depdc1b, ENSMUSG00000090358, Pxk, Ngly1, Oxsm, Top2b,
Gm26660, Cdhr1, Gmfb, Lgals3, Pip4p1, Ppp1r3e, Ap1g2, Emc9, Nup58, Tnfrsf19, ENSMUSG00000115627, Dleu2, ENSMUSG00000102151, Rnaseh2b, Slc39a14, Lpar6, Rb1, Dgkh, Klf5, Klf12, Gm41231, Gpr180, Sox21, Sox21os1, Wdr70,
Ubr5, Azin1, Gm49077, Trps1, Mir1907, Dscc1, Zhx1, Gm29394, Fbxo32, Gm15943, Vps28, Foxh1, C030006K11Rik, Txn2, Tst, Mpst, Cbx7, Atf4, Aco2, Phf5a, Smdt1, Arhgap8, Gm20556, Creld2, Alg12,
Tuba1a, Gm49450, Cers5, Map3k12, Glyr1, Ubn1, Hapstr1, Zc3h7a, Cebpd, 2610318N02Rik, Mir130b, Mir301b, Ccdc116, Ydjc, Fam131a, Tmem41a, Xxylt1, Pigz, Gm49731, Pcyt1a, Naa50, Atp6v1a, Dppa2, Tbc1d23, Zfp654,
Urb1, Synj1, Pigp, Ttc3, Tulp4, Mpc1, Tbp, Psmb1, Lnpep, Zfp948, Zscan10, Ciao3, ENSMUSG00000118107, Crebrf, Tcp11, Gm50238, Fkbp5, Cdkn1a, ENSMUSG00000117050, Slc37a1, ENSMUSG00000118295, Ndufv3, Wiz, Cyp4f39, ENSMUSG00000092512,
AA388235, Notch4, Ppt2, Gm20460, Sapcd1, Abhd16a, Cchcr1, Tcf19, Tfeb, Apobec2, Gm41609, Tgif1, Gm49902, Gm26124, Heatr5b, Gpatch11, Cul2, Arhgap12, Npc1, Mapre2, Hars1, Hars2, Spry4, ENSMUSG00000118257, Nr3c1,
Napg, Sec11c, Psmg2, Cep76, Ppp6r3, Chka, Pcx, Rbm4, Yif1a, Snx32, Esrra, Gpr137, Bad, Nudt22, Trpt1, Rtn3, Ostf1, Nmrk1, 2410080I02Rik, Smarca2, Rfx3, Brd10, Gm50373, Pank1, Marchf5,
Cpeb3, Cep55, ENSMUSG00000069554, Tbc1d12, Rrp12, Mir6405, Taf5, Slk, 4833407H14Rik, Smc3, Camk1d, Atp5f1c, Kin, Mindy3, Mllt10, Pdss1, ENSMUSG00000069136, Npdc1, Med27, Set, Endog, Ttll11, Golga1, Cobll1, ENSMUSG00000086881,
Ubr3, Slc25a12, Atp5mc3, Lnpk, ENSMUSG00000087205, Tfpi, Zdhhc5, Dgkz, Hipk3, Lgr4, Fmn1, Rpusd2, Rmdn3, Ino80, Haus2, Lrrc57, Wdr76, Mfap1a, Stard7, ENSMUSG00000103957, Zfp661, Mrps5, ENSMUSG00000085485, Ckap2l, Gm14023,
Mrps26, 4930473A02Rik, Gpcpd1, Cst3, Apmap, ENSMUSG00000079001, Spag4, Rbm39, Ctnnbl1, Dhx35, Mafb, Zhx3, Pigt, Zfp217, Ndufb5, Mrpl47, Noct, Elf2, Pfn2, Mme, Fnip2, 4930589L23Rik, Gatb, ENSMUSG00000085527, Rusc1,
Adam15, Adar, Pi4kb, Sema6c, Cdc42se1, Mllt11, Ankrd35, Bcl9, Gstm4, Extl2, Slc30a7, Sass6, Trmt13, Usp53, Pitx2, Ppa2, Gm43254, Pdlim5, Lmo4, Runx1t1, Pip4p2, Bach2, Ankrd6, Rars2, Orc3,
Atosb, ENSMUSG00000096974, Tbc1d2, Slc31a2, Slc31a1, Fkbp15, Megf9, Bnc2, Cimap2, Glis1, ENSMUSG00000092723, Faf1, Cmpk1, Gm24045, Urod, Hectd3, Rragc, Gm12905, ENSMUSG00000084757, Fhl3, Clspn, Tinagl1, Fam76a, Ahdc1, Pafah2,
Stmn1, ENSMUSG00000092812, Maco1, Ddost, Aldh4a1, ENSMUSG00000097620, ENSMUSG00000103366, Epha2, Fblim1, Mfn2, Mad2l2, Draxin, Dffa, Acot7, Acap3, Pusl1, Kmt2c, 1700096K18Rik, Actr3b, Preb, Mxd4, Fam193a, Add1, Mir7036b, Stk32b,
Nkx3-2, Gm7854, Sepsecs, Sel1l3, Tbc1d19, Gm3716, Scfd2, Adamts3, ENSMUSG00000089809, Pigg, Gm43081, Ksr2, Ddx54, Rita1, Hectd4, Naa25, Hvcn1, AI480526, Kmt5a, Rilpl1, Gm43034, Gtf2h3, Eif2b1, Auts2, Lrch4,
Ap4m1, Mcm7, Zfp68, Gm42815, Dnaaf5, Ccz1, Baiap2l1, Dmrt1i, Mkrn1, Gm10244, Scrn1, Smarcad1, Rmnd5a, Tmem150a, Arl6ip5, Fancd2os, Rad51ap1, Ferry3, Prmt8, Gprc5a, Pyroxd1, Etfrf1, Dnai7, Ccdc91, ENSMUSG00000072660,
Myadm, Shisa7, Zfp28, Clcn4, Mir5620, Rtn2, Polr1g, Pvr, ENSMUSG00000090075, Arhgef1, Egln2, Pld3, 2310022A10Rik, Nphs1, Kirrel2, Arhgap33, Gramd1a, Ccne1, 1700008O03Rik, Trpm4, Ntf5, Gtf2h1, Hps5, E2f8, Gm2788,
Nav2, Ube3a, Klf13, Gm44627, Lysmd4, 1700112J16Rik, Zfp710, Fah, Uvrag, Gm45185, Pgap2, Nup98, Smpd1, Apbb1, Tmem9b, 4930431P19Rik, Tmem41b, Tial1, Adam12, 9430038I01Rik, Cend1, Tspan4, Polr2l, Prr33, Fadd,
Mcoln1, Cars2, Ing1, ENSMUSG00000109582, Adam9, Tm2d2, Nsd3, Rnf122, Saraf, Mtus1, Lrp2bp, Ankrd37, ENSMUSG00000109930, Armc6, Sugp2, Zfp709, Tpm4, Smim7, Elmod2, Dnajb1, Gm26887, Get3, Vps35, Orc6, Cyld,
Chd9, Herpud1, Gm15890, Atp6v0d1, ENSMUSG00000104168, Pard6a, Acd, Ist1, Maf, Sdr42e1, Mlycd, 6430548M08Rik, Gse1, Slc7a5, ENSMUSG00000074052, Tcf25, Cep295, Icam1, Icam5, Mir1900, Gm47079, Cdc37, Kri1, Cdkn2d, Yipf2,
Timm29, Spc24, Zfp810, Vps26b, Ncapd3, Pou2f3, Ube4a, Ncam1, Chrna5, Etfa, Pdcd7, Lactb, Atosa, Gm47430, Snap91, Cyb5r4, Pcbp4, Gm28959, Grm2, Rassf1, ENSMUSG00000102300, Ip6k1, 4930535L15Rik, Mst1, Rnf123,
Ip6k2, Plxnb1, Csrnp1, ENSMUSG00000111639, Ss18l2, 1110059G10Rik, Kif15, Fam90a1b, Apoo, Taf9b
